microRNA set: neural tube patterning (GO:0021532)
Species: Mus musculus
Database: miEAA, GO Annotations indirect mature

microRNAs (12):
mmu-miR-3089-5p, mmu-miR-9-5p, mmu-miR-425-5p, mmu-miR-1896, mmu-miR-758-3p, mmu-miR-1195, mmu-miR-340-5p, mmu-miR-1199-5p, mmu-miR-709, mmu-miR-181a-5p, mmu-miR-298-5p, mmu-miR-190a-5p
